# PD181671

Organism: Homo sapiens
Source: Probes & Drugs

Targets (4):
- F10 (coagulation factor X): biochemical pActivity 4.41
- F2 (coagulation factor II, thrombin): biochemical pActivity 5.35
- F7 (coagulation factor VII): biochemical pActivity 5.38
- PRSS1 (serine protease 1): biochemical pActivity 5.7
